Organism: Rattus norvegicus
Source: miEAA, miRWalk GO mature

microRNAs (1):
- rno-miR-214-3p

microRNA set: GO0048339 paraxial mesoderm development
